GO term: extrinsic apoptotic signaling pathway
Species: Xenopus tropicalis
Database: Gene Ontology annotations
Description: The series of molecular signals in which a signal is conveyed from the cell surface to trigger the apoptotic death of a cell. The pathway starts with either a ligand binding to a cell surface receptor, or a ligand being withdrawn from a cell surface receptor (e.g. in the case of signaling by dependence receptors), and ends when the execution phase of apoptosis is triggered.
Identifier: GO:0097191
Synonyms: extrinsic apoptotic pathway; extrinsic apoptotic signalling pathway
Parent terms: is a cell surface receptor signaling pathway; is a apoptotic signaling pathway
Child terms with annotated genes: extrinsic apoptotic signaling pathway via death domain receptors (3); extrinsic apoptotic signaling pathway in absence of ligand (7)
Aspect: biological process
Evidence codes: IBA biological aspect of ancestor

Genes annotated directly: involved in, IBA (4):
tnfsf12, siva1, bad, tradd

Further genes annotated to more specific terms (10):
- bcl2l2 (BCL2-like 2)
- casp8ap2 (caspase 8 associated protein 2)
- bcl2 (B-cell CLL/lymphoma 2)
- bak1 (BCL2 antagonist/killer 1)
- bok (BCL2 family apoptosis regulator BOK)
- dedd (death effector domain containing)
- faslg (Fas ligand)
- bcl2l1 (BCL2 like 1)
- mcl1 (MCL1, BCL2 family apoptosis regulator)
- bax (BCL2-associated X protein)
